# extrinsic apoptotic signaling pathway in absence of ligand

Organism: Homo sapiens
Source: Gene Ontology annotations
Aspect: biological process
Evidence codes: IBA biological aspect of ancestor; IEA electronic annotation; IMP mutant phenotype; ISS sequence or structural similarity

The series of molecular signals in which a signal is conveyed from the cell surface to trigger the apoptotic death of a cell. The pathway starts with withdrawal of a ligand from a cell surface receptor, and ends when the execution phase of apoptosis is triggered.

Genes annotated directly (6):
- ERBB3 (erb-b2 receptor tyrosine kinase 3): involved in, IMP PMID:17701904
- GSK3A (glycogen synthase kinase 3 alpha): involved in, ISS; IEA
- GSK3B (glycogen synthase kinase 3 beta): involved in, ISS; IEA
- ITGAV (integrin subunit alpha V): involved in, ISS; IEA
- MCL1 (MCL1 apoptosis regulator, BCL2 family member): involved in, IMP PMID:16543145; IBA; IEA
- MOAP1 (modulator of apoptosis 1): involved in, IMP PMID:16199525

Genes annotated directly: involved in, IBA (9):
- BCL2A1 (BCL2 related protein A1)
- BCL2L10 (BCL2 like 10)
- BCL2L1 (BCL2 like 1)
- BAX (BCL2 associated X, apoptosis regulator)
- BCL2 (BCL2 apoptosis regulator)
- BCL2L2 (BCL2 like 2)
- CASP2 (caspase 2)
- BAK1 (BCL2 antagonist/killer 1)
- BOK (BCL2 family apoptosis regulator BOK)

Identifier: GO:0097192
Synonyms: extrinsic apoptotic signalling pathway in absence of ligand
Parent terms: is a signal transduction in absence of ligand; is a extrinsic apoptotic signaling pathway
